regulation of dephosphorylation
Canis lupus familiaris, Gene Ontology annotations

Any process that modulates the frequency, rate or extent of removal of phosphate groups from a molecule.

Identifier: GO:0035303
Parent terms: is a regulation of metabolic process
Regulates: regulates dephosphorylation
Child terms with annotated genes: negative regulation of dephosphorylation (1); positive regulation of dephosphorylation (1); regulation of phosphatidylinositol dephosphorylation (2)
Aspect: biological process
Evidence codes: IEA electronic annotation

Genes annotated directly (3):
- SMG5 (SMG5 nonsense mediated mRNA decay factor): involved in, IEA
- PPP2R3C (protein phosphatase 2 regulatory subunit B''gamma): involved in, IEA
- IGBP1 (immunoglobulin binding protein 1): involved in, IEA

Further genes annotated to more specific terms (3):
INPP5K, MTMR2, MTMR9
